Gene list: Piriform-amygdalar area, molecular layer
Species: Mus musculus (genes given as human orthologs)
Database: Harmonizome dataset Allen Brain Atlas Adult Mouse Brain Tissue Gene Expression Profiles
Set type: tissue
Association: gene-tissue associations by differential expression of gene across tissues
Measurement: gene expression by in situ hybridization

High expression (1570):
UBQLN4, GARS1, TFPT, CYFIP2, MAPK8IP1, INTS6L, BCCIP, ANKS4B, SIRT7, RNF25, FBXO28, SOCS5, FILIP1, MADD, UBIAD1, USP10, TYROBP, SPACA1, RASGEF1A, CLDN19, RHOBTB2, THOC3, CCDC169, EPHA6, CNGA2,
FNDC3A, AFG3L2, TRMT2A, PCSK9, QSOX2, S100A5, ARSB, MED30, NANOS2, WDR43, TSPAN7, SNX17, MICAL3, CENPT, CIMAP1D, FNBP4, TRMT1, CFAP20, QTRT1, FUT4, PRKRIP1, MRPL44, SF3A1, GTF2F1, PTBP3,
TRAF1, YJU2, CCNY, CCDC39, KRI1, KRT12, FNDC7, RTN4RL1, TRMT5, SNX12, NDUFAF3, SLC25A36, RAC1, WAC, BSN, NPBWR1, ERF, MYT1L, HNRNPD, PRR3, BOP1, NUDCD3, ACTL6B, NDN, UPB1,
ANKRD46, PAPOLG, STX12, ELK3, EIF4G2, MTCL3, SOX18, UCMA, C11orf58, SLITRK5, PTX3, ZFAND3, FAM110A, ADGRB3, ECSCR, TRUB1, AFF3, MATK, POLL, PSMB5, SEPTIN5, UBE2Q1, TMEM11, XRN1, SBSN,
FBXO16, ABCA8, IL1RAPL1, DNA2, CENATAC, MELK, SEC23IP, SEPTIN6, ESRP1, CD2BP2, PGBDF, SYT17, PUM3, CDHR5, SHPK, PPARGC1A, DVL1, NEURL1, EIF4G3, MTMR4, AIRE, LIME1, DERL1, LRRC42, MMP12,
TMUB2, RPS7, EIF3D, ERO1A, ARF4, PTPRS, SAA1, APOB, PSMA1, GNB1, AP4S1, PHTF2, AASDH, ARHGEF25, ATP6AP1, DPCD, PSD, IFT172, SH3PXD2B, SEC22A, GNAT3, RNF130, KCTD18, CCDC59, OTOL1,
LRAT, ABCA3, SLC25A44, PLCZ1, NPEPPS, SLCO2B1, DCT, CRACR2A, COMMD10, PDE6D, GOLM2, NUDT3, PIGA, LRRIQ1, WSB2, PALM2AKAP2, CUL9, VPS37A, CNBP, PPP2CA, RIBC2, ARHGDIA, PID1, MRPS16, ANKRD26,
NUCKS1, CNOT9, IER3IP1, TBPL1, RPRM, ALKBH2, CYP1A2, R3HDM1, KLK12, COMMD3-BMI1, POP5, MACO1, PPOX, YPEL1, NOL6, PDZD11, PATZ1, PRR12, H2BC10, FPGT, TAF1A, ST14, CRIPT, CDON, ABCG8,
RRP7A, CNTROB, SIKE1, ZHX2, BRD7, ZNF366, NEURL4, MED24, EPHA3, PNISR, PPP2R1A, NARS2, TIMM17B, PCGF5, IFT122, VASH1, YLPM1, TAS1R2, AP2A2, SPHKAP, METTL13, MCUR1, KLF5, NCBP1, DUS1L,
SLC25A14, RAB23, GAB3, LARGE1, ZBTB38, AGPAT1, RHBDD1, LPCAT3, DUSP4, ARHGAP23, COL7A1, SLC35A4, TMEM119, GTF2F2, SELE, RHOU, APLN, PKM, HOXD1, SLC2A10, DDX54, NTMT1, ASH1L, FBXO45, DPM2,
PXMP4, AGTR1, ZNF483, ZNF280B, E2F4, ASIC2, ADAMTS18, ALDH18A1, RASAL2, RBM34, DPY30, MRPL4, FSCN1, PGBD5, AK5, PPP1R1A, LTK, GAPVD1, SH2B1, NRTN, CPNE6, CNOT3, EML6, TECPR2, HSPB7,
GARIN5A, ANKZF1, B4GALT6, BIN1, UBL4A, RIOK2, ANKRD39, ENTPD7, MARVELD3, SMARCC1, PQBP1, TNNT3, FFAR2, TSSK2, ACBD6, NRG2, EFNA1, NAGK, GEMIN8, SNN, MCRS1, KASH5, SETD1A, TSPAN5, TPP1,
GTF3C1, PI4KA, SKIC2, EPPK1, WDR18, RTBDN, SEC16A, NOL11, APBB1, BKGD, SCGB3A2, SKP1, MYO5B, GCC2, DNAJC10, CLSTN3, CUL1, MTFP1, CRAMP1, TMEM106A, DNAAF3, SYT13, KNG1, NELL2, EMID1,
ACTC1, ZKSCAN8, SOX8, TMEM68, MRPL36, CA8, TM4SF5, SOX12, EMC4, SUGP2, ZNF335, CPD, MTMR12, PIBF1, SWSAP1, CDK7, ENSA, MEGF8, ZNRF2, RCOR1, EIF3B, ELOC, FSTL3, ATAD1, BTBD7,
SDHAF2, GIPC1, EPM2A, FBXO27, TIA1, TMEM35A, FCSK, PBX2, DDA1, TSTD1, CHIA, YPEL5, SLC25A22, AKAP6, AK8, EIPR1, GPRIN1, TMEM38A, BTN1A1, MRPS33, FANCE, PICK1, ITGB8, SPMIP3, SERTAD3,
RBM41, RPS6KB1, MAGI3, ENTR1, NDUFV2, FRAS1, PHF7, FAM219B, HSD17B14, ORC6, TAS2R42, MED10, RALB, CASP3, PDGFA, PXN, TRIP13, LMBRD2, CBL, ERICH1, RPAIN, AGPAT4, DAB2IP, FSD2, UGGT2,
APOBEC3B, KYNU, ATL2, RGS7, PLK5, MAP9, CRTAP, ATXN3, LGALS3, PAK3, SPPL3, CHRM1, IL33, NT5DC2, AQP3, MPP2, MAJIN, P4HA2, BMPR2, MED17, GSPT2, PEA15, GRIPAP1, FLOT2, ZBTB48,
ERC2, KRT77, FBXO34, PPP6R3, CCNB1, COCH, SMPDL3B, ZNHIT6, PTPRN, UQCRC2, GABRA3, APBA2, TMEFF1, CTPS2, LIPT2, TERF1, MARCKSL1, MACC1, PTPRK, SEZ6L, COLGALT2, C19orf25, USH1C, DNASE2B, GSG1L,
KRAS, CAMK1, CNTD1, OTULINL, PPM1J, CORO1A, ABHD14B, SUN2, SULT6B1, ATP6V0A2, TAS2R39, RRAD, ANKRD49, OAZ3, MOV10, OSGEP, CTR9, ATP2B2, CD96, OLFML3, MYH3, RNF144B, SOFU1, HNRNPUL2, ATG16L1,
NOAZFP, LSG1, DOCK3, PRKD2, DGLUCY, MRPS17, ZC3H3, RAPGEF4, HHAT, MAP3K12, TUBGCP5, DCUN1D3, BLTP1, CWC27, PADI4, RP1L1, LYPLAL1, INTS13, AKAP11, LRRC59, THEMIS, PLXND1, SLC39A10, ATOH8, ELOVL4,
SHTN1, INS, CIAO3, IKZF3, TSPYL1, RBKS, LARS1, GAL3ST4, FCHO1, MSC, AP3M2, ATP1A1, ANKRD10, FUNDC1, TRIAP1, C1QTNF2, FASLG, MBLAC2, IL27, PDHB, SLC25A23, SPIRE1, CSTPP1, CABLES1, EPS8L2,
FXR2, MYBBP1A, CABIN1, S1PR4, BCORL1, XPOT, PALMD, SLC19A3, ZCCHC3, GLOD4, NLRP4, OGFOD1, BFAR, PKIG, DAB1, KLK7, TFAM, CRY2, MINDY2, ARGLU1, AP3B1, UNC13B, MRPS18C, TPRG1L, LSR,
MRPS31, NVL, AJAP1, SESN3, ANTXR2, EIF2B2, COMMD2, CMPK1, PPP4R2, RPL17, UBASH3A, PEX3, LKAAEAR1, BAZ1A, RNMT, KDM6A, NEDD8, EIF5A, CADM2, HOXC12, NEGR1, HPS1, TBL1XR1, GINS3, HINT2,
CHFR, METAP2, LECT2, EIF4E3, COL25A1, DHX57, BZW1, CSRNP1, NOP16, COL4A1, METRNL, SGSM2, ZNF668, LRRC56, TFAP2C, LAT2, BANP, RGL2, CNOT6L, SCAP, NPVF, RMP64, RBM26, LTBP4, KCNF1,
TCEAL6, MDFIC, CAMK1D, TFAP2B, PFKFB4, CPT1C, TRAFD1, RAB12, ICA1, REV1, MPDU1, VIPAS39, FEM1A, HMX2, PRPF19, PRKCZ, YBX2, NUP62, DENND1C, EXOSC10, AP2S1, SFTPA1, FBXO46, HEATR3, VIL1,
COPS7A, KICS2, STAU2, ANK3, TCP1, CD274, CRACR2B, JPT1, ADGRA2, LRRC41, RPP25L, RNF214, MMP3, PSMC2, SPEG, ADCY9, TMEM40, CCDC148, SIN3B, SERP2, STN1, FAM171B, ZBTB17, ARHGEF9, ADAMTS12,
STOML2, EPB41L2, GPR3, GABBR1, RSF1, FAM178B, FKRP, ZDHHC17, ABCF1, DNMBP, XRN2, IL24, SLC25A21, ZNF706, CTU1, PSMD11, SHMT2, ACKR1, SLC36A3, SSTR5, SMAD3, CRISP2, SIX1, MIB2, LGALS9B,
NLGN2, ZNF697, MARK3, HGS, ITPA, RBFOX2, EIF4EBP1, FAM131B, FBF1, RILPL2, KAT14, DEPDC1B, ACTR1B, RBM15, TRIM11, CNTF, TMEM121B, TMEM263, LPAR4, PREB, L3MBTL3, NECAB3, ERGIC1, TFEB, MVP,
KLHL27, GGT1, FBXO6, CELF3, KRCC1, PPDPF, GALK2, PAK6, RTL3, MED26, KLHL20, DNAJC17, KDM6B, TRPA1, WDR45B, AHRR, CTBS, SLC26A2, ARHGEF5, AP2M1, EPS15L1, PPP1R12A, FYCO1, GORASP1, SECTM1,
CAMK2B, LOC100130301, TTPAL, ATG12, STAC2, MCM2, CBR1, DRP2, ABHD6, BTAF1, BUB3, ZDHHC8, HES5, FBXW2, BDKRB1, DHX34, AK9, GIT1, XDH, CDK19, IFT20, BDKRB2, SPATA32, ZC3H12B, LPP,
TMEM168, ERLIN2, PKIA, BPTF, SYT14, TOLLIP, TMEM52B, PRPH2, ITPRID1, PCNX1, RUNDC3B, FAM162A, FANCI, PNMA2, PHAX, BID, LEFTY1, PAX9, CSMD1, LIM2, RPS24, PDCD6, RNF14, PREX1, RUNX3,
PCDHB1, ARF5, IL21R, TBCCD1, TXK, RSPO3, CD34, PRKAR1B, IQGAP3, IDE, HMG20A, ELMO3, OGDH, SLC31A2, CAMK2G, PSMC3, RCC1, GTF2E1, PODNL1, RNASE13, CDX1, HBS1L, BNIP2, GDF9, EFNA2,
E2F2, VMA22, BTBD9, SYN3, BMP3, CNPY3, CFAP299, RBM12B, RNF114, TOE1, PDZRN3, C9orf78, TAX1BP3, RFX3, NKAIN2, MDGA1, ZNF420, CXCR5, C2orf68, PDZRN4, PADI6, KBTBD7, UGP2, ROR1, BLTP2,
DNAJB13, UBE2O, ARSA, PRPH, CDC40, ACKR4, HACL2, RCC1L, SH3BP1, IRF4, TMLHE, SYVN1, NUDT16L1, CAV1, SMTNL1, ECHDC2, C5orf52, ACVR1C, QTRT2, PAWR, MAFF, COX6B2, ERN2, TTLL3, ASF1B,
ZNF436, LYPD1, UNC5D, ZNF474, STX5, NOP56, C6orf62, UBL5, CCR8, KIF11, NMNAT1, DZIP1L, SMOC2, HPCAL4, EIF2AK1, TCEAL5, NCKAP1, CRISPLD1, CER1, MAP4K1, SND1, ANKRD9, ARHGEF12, LAT, MYOF,
PSPH, KIAA0319, BCHE, NUSAP1, SLC25A51, LGI1, TGM5, POGLUT2, NIBAN1, TRUB2, CALML5, RNASE6, EFCAB11, EIF2AK3, RPS13, SEPHS2, VCPIP1, VANGL2, SHROOM2, DDX18, SLC7A14, LACTB, DMWD, RFC5, DHX32,
RGL1, PRRC2C, IRGM, CCN1, MND1, HSF1, ACVR2A, PIF1, RNF215, GCM2, PACSIN1, VPS26C, PLIN2, C12orf56, SLC4A10, MICU2, ACTR3, HEYL, CD40, BROX, CHEK1, SPNS2, LTO1, CCDC92, MYO9A,
SPMIP8, ADORA2B, SELENOT, MSX2, NIPBL, UPK3B, ATP6V1C1, SYNE4, KDELR1, TRAPPC12, DUSP29, NLRP6, RALGPS2, FNTB, F13B, JUND, GAL3ST3, FAM120A, NCOA2, EPB42, DR1, USP46, BCL2L11, CUX2, LZIC,
RIN1, PPP1R2, VAMP4, MYOD1, PARP14, TAFA2, ATG13, DHX30, HTR3A, RCVRN, MTARC2, RBM10, GAPDHS, GORAB, ABCC1, ARID5A, MCL1, ZNF286A, CCDC54, LDHA, SAMD14, GPR84, YAP1, TARM1, PPIC,
MZB1, SCX, TAF3, XYLB, SLC52A2, FER, XRCC6, JUNB, FAM241B, SH3BGRL3, NPTX2, RPL35, NANS, DBNL, HEXA, C10orf71, DPP8, ZNF395, HOXD4, ANKRD6, PAOX, GRXCR2, MAP2, TMEM229A, STOM,
GMPR2, TCEAL9, VNN1, CYP8B1, CAMSAP2, TMEM135, MRPS7, NRROS, NAA25, WNT5A, PRP4K, BCL9L, PRR14, INPP5E, CHCHD6, SLC25A35, PRPF39, SAR1A, YBX1, MCHR1, ZC3H18, RPS6KL1, LIPG, CXCR6, MAN1B1,
UNC119, A1CF, MIS12, GRIP1, RBM45, MYOG, WRAP53, PSMF1, PAK1, PUS10, NUB1, RTN1, UNC45A, CCL4, NDC80, OSGIN1, RNF2, SLK, CCT8L2, MTHFS, NANP, SSRP1, SLC75A1, SQOR, BAZ1B,
CHRNB2, DCTN2, G6PC2, PXDN, TRANK1, MED29, VCP, IP6K2, PTPN6, C11orf86, BNIP1, SDCBP2, SPATA2L, SH3GL2, CEP72, ESPNL, LSM12, WNK4, SNAI2, TFB1M, ARFGAP1, NEIL3, NSUN7, CKAP2, ATP4A,
CCNE1, EBNA1BP2, RARG, ITGB3, CHRND, DPY19L3, IL25, KLB, WBP2NL, PGM2L1, NKAP, CRTC1, SCN2A, ZGPAT, CRYZ, ADGRF3, SREK1, MAGEB16, LYSET, GPBP1L1, SMAGP, JAG1, ERP27, UQCC4, USP21,
PEX26, E2F3, CHRNA7, HEY1, ARAF, GNB5, TSPEAR, IFT52, PRRG2, FCGR2B, GATA6, NECTIN2, HLCS, MRPL47, STX19, CYP4A22, CSF3R, SLC23A1, RAB43, XKR8, RNF170, GLMP, AGRP, UGT2B10, FGF13,
PECR, UBQLN3, MIEF1, DBT, C3orf18, LPAR2, HSPA14, POLR2A, APIP, TRIM24, COQ9, PPM1G, NFATC4, GABRB3, RMND1, NMD3, AP3S1, SSH3, HGFAC, DDI2, TFF3, MPV17, SHMT1, ZAR1, SLF2,
IGFN1, MRAS, ELK1, GPA33, PIWIL1, INTS9, SLC34A2, CACNG3, RREB1, LRFN5, MRPS5, BTG2, DMBT1, TTC14, PDCD4, POFUT3, SLC12A6, SLC2A3, IL18, SLC45A2, VEGFC, CPEB1, XRCC3, JAZF1, FRMD4A,
MED20, RPUSD1, NUP188, SRGAP2, PPP1R3C, MATN2, RSAD1, ABL1, REEP6, TOMM70, MIX23, GLE1, SAMD8, ZNF383, HDAC4, DPM1, SMARCD1, WDR13, CIMIP6, POLR2J, EMP3, SLC27A1, ENGASE, ZC3H4, SUSD3,
CENPN, PLPBP, SH3KBP1, RAB1A, TBX19, CEBPD, ASPNAT, ATG14, SCFD2, PCED1A, TAS2R14, SSH2, RFX7, DISC1, GZMA, CIMAP2, ACKR5, NUCB2, FSHB, ARID3A, CROCC, SLC15A2, KCNE2, GINS4, TADA2B,
FMO1, CERS6, PRKAB1, GLB1L2, CNOT8, SART3, C1orf53, MYSM1, VPS9D1, PLSCR4, STARD7, LMO7, SACK1G, VWDE, COPS8, DCTN6, ABHD2, GNG3, PWP1, CFAP53, KRT34, C4orf17, OMA1, DACH1, DGAT2,
HSD17B10, GSTK1, MDC1, CISD2, CLEC11A, CDH16, CHGA, C2orf76, NQO1, TCERG1, TSC22D2, GABRA2, EEF1E1, FNDC4, IQCF5, TRIM25, LIMD2, ZFP57, TGFB3, PPIA, ARRDC2, ESS2, STIM1, PLPPR1, NFXL1,
CLYBL, EIF4EBP2, TCF20, MEIG1, MIOX, PTPRN2, PRICKLE3, KRT7, PPAN, RND3, GJB2, GOLGA7, CDK5RAP1, RALGAPB, PRDM10, GGN, INPP1, RAD18, NRCAM, PHYHIP, MAPK7, C9orf85, DHRS11, FUT2, RANBP9,
ZNF277, PTN, CCDC137, PPP2R2C, ENY2, MAPK10, TMC3, TAF5L, BRWD3, HSD17B4, MAN2B1, ZFP92, IDNK, RBM22, NIT2, LHFPL4, MLIP, MCU, DDN, MCOLN2, CFAP276, SLC9A4, AP1S1, SDC3, UCP1,
NLN, RTN4, CCDC28B, LRRIQ3, MED23, NUP43, SLC1A2, POU2AF3, ERLEC1, ARHGAP39, MPIG6B, PCK2, FBXW9, HNRNPDL, WFS1, MAPK14, LUC7L, NADK, FHL1, CALR3, PDC, SPATS2, FILIP1L, MORN3, PYCR1,
ATP6V0C, CEL, SCEL, SLC28A1, AREL1, ADCY6, MICAL1, ZNF367, GK5, LILRA5, ZNF467, CCL2, ARPC5, NUMA1, KIF22, WDR77, CRTC2, LRP11, FBXO2, FBH1, PLXDC1, CREM, SLC16A6, GADD45G, RITA1,
FAM163B, AGK, MATN4, MYO7A, MRPS34, GCK, SPTLC1, CD28, RRAGD, EPHB2, TRA2A, RAB11FIP2, LANCL2, RBPJ, MBD1, CRIM1, PCDHA12, ZDHHC6, LHFPL1, FLI1, DUSP26, IDO2, DGKB, C11orf97, BRI3BP,
INSM1, MMP16, FBXW4, GNG7, TRPC6, PRDM15, UQCR11, MBD5, KCNN4, SERPINA6, GON4L, UHRF2, SYCP2, MANBAL, ZBTB2, CXCR2, KRT1, ZNF18, TMEM139, CDK6, PLA2G2F, ALDH6A1, DRC1, RPS6KA2, RNF224,
TNFAIP6, PKIB, PIM2, NFKBIZ, SLC41A2, PELI2, ZNF524, PHF12, EPOP, RXRG, KCNIP3, UBE2C, NR2F1, ZKSCAN3, HMOX2, ANGPT1, SLC17A4, NR4A2, NEK2, OGFOD3, IRF2, SMAD9, COX4I2, SNAP29, YTHDF2,
PAM, SH3RF3, PRKCQ, CEP55, CREBBP, HPS4, HAX1, RBPMS2, MPL, GTF3C4, APEX1, VSTM2B, MUCL3, MANSC1, OCRL, GABPB2, ZGRF1, ANGEL2, CDHR1, PRDX6, DHRS7B, TOX4, OXCT1, ZMYND8, SUPT5H,
SFSWAP, YME1L1, TMTC1, PPP1R9B, WASHC4, ATM, NOC3L, RRAS2, MORC2, IFNE, HABP2, MRPL11, UEVLD, PDAP1, AXL, RAB19, SHARPIN, PLA2G3, MTERF1, PCSK7, B4GALT5, CCND2, NLRP5, PTPN22, ECHDC1,
RFX2, HAO2, TBC1D20, MATN1, CCDC33, PLBD1, FBLIM1, STAP1, FBXO47, GATD1, LARS2, RNF41, RELCH, ENOPH1, NINJ2, TBL3, STYK1, FXN, MMRN1, HHIPL2, USP30, RNF4, MRTFA, TTC28, ARHGEF7,
LOC728763, CNIH2, IMPA2, GRHL1, XPO6, KIF12, IFT22, GABRB1, GNAT2, KIDINS220, IL18BP, PDE4B, CNOT1, LAIR1, NACA, OMD, MEST, TAF9, CALHM2, RSL24D1, CCDC198, ATP6V0B, PDLIM7, TLX1, MGAT4A,
BRAP, CASKIN1, CYP3A5, TRPS1, TBC1D32, ICAM2, HCAR1, TIGD5, FJX1, DPPA5, LCOR, KIF23, ZSCAN30, NMT2, QNG1, MOCOS, PODN, HAUS8, RFX6, LOC100129520

Low expression (67):
CHCHD3, DBR1, RNF112, PLSCR3, THY1, NPDC1, SEC24C, TMEM234, METAP1D, ZMYM5, IK, GHITM, RRP12, RBM48, CEP192, CLTRN, GSTZ1, KCTD8, SIRT2, ABHD14A, HADHB, TMED4, SYT15, TMT1A, LSM14A,
IDH1, CYP27A1, TULP3, COL18A1, HAPLN4, SAMD3, BBC3, MCUB, CSK, H2BC4, ARG2, ACAD9, SLC28A3, ACADM, UBA3, NKTR, LYNX1, SPATA7, NSUN3, TAS2R13, PCBD1, ZNF385A, CNPPD1, COX7B, NBEAL2,
PLPP7, COL11A2, CYB5B, PDE6B, DLAT, CYCS, DDRGK1, FBXW5, ISY1-RAB43, ATP6V1A, DEPTOR, SPTAN1, ACO2, REX1BD, ANKRD24, HP1BP3, IFT27
